Gene list: response to magnesium ion
Species: Homo sapiens
Database: Harmonizome dataset GO Biological Process Annotations 2025
Description: Any process that results in a change in state or activity of a cell or an organism (in terms of movement, secretion, enzyme production, gene expression, etc.) as a result of a magnesium ion stimulus. (Gene Ontology, GO_0032026)
Link: http://amigo.geneontology.org/amigo/term/GO:0032026
Set type: biological process
Association: gene-biological process associations from curated gene annotations
Measurement: association by literature curation

Genes (9):
- ANK3 (ankyrin 3)
- D2HGDH (D-2-hydroxyglutarate dehydrogenase)
- FBP1 (fructose-bisphosphatase 1)
- KCNA1 (potassium voltage-gated channel subfamily A member 1)
- RYR3 (ryanodine receptor 3)
- SLC41A1 (solute carrier family 41 member 1)
- SLFN14 (schlafen family member 14)
- SNCA (synuclein alpha)
- THBS1 (thrombospondin 1)
